Organism: Homo sapiens
Source: Harmonizome dataset GeneRIF Biological Term Annotations
Set type: biological term
Association: gene-biological term associations from literature-supported statements describing functions of genes
Measurement: association by literature curation

Genes (583):
ABCB1, ABCC1, ABCC4, ABCG2, ABI1, ACE, ACP1, ACTA2, ACTN4, ADAM17, ADAM28, ADGRE5, ADIPOQ, AFP, AGR3, AGTR1, AGTR2, AKR1B10, AKT1, AKT2, ALDH1A1, ALDH1A3, ALOX12, ALOX15, ALOX5,
AMACR, ANGPT2, ANXA1, ANXA2, APCS, APOA1, APPL1, APPL2, AQP1, AQP4, AR, ARTN, ASPH, ATM, AURKA, AURKB, BAG1, BAP1, BAX, BCL2, BCL2L1, BCL2L12, BCL6, BDKRB1, BDKRB2,
BIRC5, BMI1, BMP4, BMP7, BMPR1B, BRAF, BRCA1, BRCA2, BSG, BTG1, C3, C3AR1, C5AR1, C8orf17, CA12, CA9, CALB2, CALCA, CALM1, CAMK4, CARD10, CASP3, CAV1, CCL2, CCL3,
CCN1, CCN5, CCNB1, CCND1, CCND2, CCNE1, CCNG2, CCR7, CD14, CD151, CD24, CD274, CD28, CD34, CD40LG, CD44, CD55, CD74, CD80, CD82, CDH1, CDH2, CDKN1A, CDKN1B, CDKN2A,
CDKN2B, CDX2, CEACAM1, CEACAM5, CENPA, CFB, CFH, CFL1, CFP, CFTR, CHAF1A, CHGA, CHI3L1, CKS2, CLC, CLCN3, CLDN18, CLDN3, CLDN4, CLDN7, CLIC1, CNR1, CNTFR, COL18A1, COL8A2,
CPT1A, CPT1C, CREB3L2, CRIPTO, CRK, CRKL, CRP, CRTC1, CRYAB, CSF1, CSMD1, CST3, CTAG1B, CTCFL, CTH, CTNNB1, CTSS, CXADR, CXCL13, CXCL8, CXCR4, CXCR5, CYP2B6, CYP3A4, DACT2,
DCAF12, DCN, DCX, DEFB4A, DEK, DHH, DMBT1, DNMT1, DNMT3B, DPP3, DPP4, DRD4, EGF, EGFR, EGR1, EHMT2, ELAVL1, ELK1, EMP3, ENAH, ENG, ENPP1, EPAS1, EPHB2, EPHB4,
ERBB2, ERBB3, ERCC2, ERCC5, ERG, ESR1, ESR2, ETS1, ETV4, EWSR1, EZH2, EZR, F2, F2R, FABP3, FAIM2, FANCD2, FAS, FASLG, FASN, FBXO5, FBXW7, FGB, FGFR2, FGFR3,
FHIT, FLNA, FLT1, FLT4, FOS, FOXF2, FOXJ1, FOXP3, FSCN1, FUS, FUT2, FUT3, GALT, GART, GATA3, GDF15, GFAP, GJA1, GJB2, GLO1, GLS, GLUD1, GNG7, GPM6B, GSTA1,
GSTM1, GSTM4, GSTP1, GSTT1, HBA1, HDAC1, HERPUD1, HGF, HIF1A, HLA-DQB1, HLA-G, HMGA1, HMOX1, HNRNPA2B1, HOTAIR, HOXB13, HOXD3, HRAS, HSPA1A, HSPA4, HSPA5, HSPB1, HTR2A, HTRA1, ICAM1,
ICOS, IDH1, IDH2, IFNA1, IFNG, IFT25, IGF1, IGF1R, IGFBP3, IL10, IL17A, IL23R, IL5, IL6, IL6R, INA, INCENP, ING4, INHBA, ITGA3, ITGAV, ITGB1, ITGB6, JAK1, KCNJ10,
KCNN4, KDM2B, KDR, KEAP1, KISS1R, KIT, KLK11, KLK3, KPNA2, KRAS, KRT15, KRT17, KRT5, KRT75, L1CAM, L3MBTL1, LBR, LCN2, LEP, LEPR, LGALS1, LGALS3, LILRB1, LIN28A, LMX1A,
LRIG1, LRIG2, LTA, LYN, LZTS1, MAD2L1, MAML2, MAOA, MAP1LC3B, MAP2, MAP2K1, MAP2K4, MAPK1, MAPK3, MAPT, MARCHF8, MBD4, MCL1, MCM2, MDM2, MED19, MELK, MET, MGMT, MICA,
MICB, MIF, MIR145, MIR146A, MIR17, MIR192, MIR200A, MIR200B, MIR203A, MIR21, MIR218-1, MIR218-2, MIR320A, MIR34A, MIR92A1, MIR92A2, MKI67, MLH1, MME, MMP1, MMP14, MMP2, MMP28, MMP7, MMP9,
MSI1, MSI2, MT1F, MTAP, MTHFR, MTOR, MTR, MTRR, MUC1, MUC16, MUC2, MUC3A, MUC4, MUC5AC, MVP, MYC, MYP3, NANOG, NAT1, NBEAL1, NCAM1, NCOA1, NCOA3, NDRG2, NEDD9,
NES, NEWENTRY, NF1, NFIB, NGFR, NME1, NOB1, NOD2, NOS3, NPM1, NPPB, NR0B1, NTRK1, NTRK2, NTRK3, NUCLEOLIN, NUP88, NUS1, OCLN, OGA, OGT, PAFAH1B1, PAK1, PARP1, PAX3,
PAX8, PCDH10, PCNA, PDCD1, PDGFRA, PDX1, PEBP1, PECAM1, PEMT, PER1, PER2, PGF, PGR, PHB1, PIK3CA, PIWIL1, PKM, PLAU, PLK1, PML, PNMA2, PODXL, POLE, POSTN, POU5F1,
PPARG, PRAME, PRDM2, PRDX1, PRDX6, PRKCD, PRKCQ, PRND, PROM1, PROS1, PROX1, PSCA, PSMD9, PTCH1, PTEN, PTGS2, PTK2, PTN, PTP4A3, PTPN1, PTX3, PXN, RAB38, RAD21, RAD51,
RAF1, RAN, RARB, RARRES2, RASSF1, RB1, RBP4, RECK, RELA, RICTOR, RMDN3, RND3, ROCK2, ROS1, RPH3A, RPL10, RTN4, RUNX2, S100A2, SACK1B, SALL4, SCGB2A2, SCYL1, SDC1, SDC2,
SELENOP, SERPINA1, SERPINA6, SERPINB3, SERPINB5, SERPINC1, SERPINE1, SET, SETDB1, SFRP2, SGK1, SIRT2, SIX1, SKP2, SLC1A5, SLC23A2, SLC2A1, SLC2A3, SLC2A5, SLC3A2, SLC45A3, SMAD1, SMAD2, SMAD3, SMAD4,
SMARCE1, SNAI1, SNAI2, SOX10, SOX2, SOX9, SPARCL1, SPP1, SPRY2, SRF, SSTR2, STARD10, STAT6, STMN1, SUV39H1, TBP, TCF4, TCN1, TERC, TERT, TFF1, TFF3, TFPI2, TFRC, TGFB1,
TGFB3, TIMP1, TK1, TLR1, TLR2, TLR4, TLR9, TMSB15A, TNF, TNFAIP8, TNFRSF11B, TNFRSF13B, TNFRSF17, TNFRSF21, TNFSF11, TNFSF13, TNFSF13B, TNFSF15, TNS4, TOP2A, TP53, TP53BP1, TP53INP1, TP63, TPD52,
TPT1, TRPC6, TRPV1, TSPO, TUBB3, TUBG1, TWIST1, TWIST2, TYMP, UBD, UBE2C, UBE2I, UCN, UHRF1, UMPS, USP7, VCAN, VDR, VEGFA, VEGFC, VHL, VIM, WFDC2, WT1, WWOX,
XIAP, XPO1, XRCC1, YBX3, YWHAB, ZFP57, ZNF335, ZNRD2

Gene list: grade
